Organism: Rattus norvegicus
Source: Reactome, Enrichment Map gene sets
Note: members projected from human orthologs

Genes (39):
Adamts1, Adamts10, Adamts12, Adamts13, Adamts14, Adamts15, Adamts16, Adamts17, Adamts18, Adamts19, Adamts2, Adamts20, Adamts3, Adamts4, Adamts5, Adamts6, Adamts7, Adamts8, Adamts9, Adamtsl1, Adamtsl2, Adamtsl3, Adamtsl4, Adamtsl5, B3glct,
Cfp, Pofut2, Sbspon, Sema5a, Sema5b, Spon1, Spon2, Sspo, Thbs1, Thbs2, Thsd1, Thsd4, Thsd7a, Thsd7b

Pathway: O-glycosylation of TSR domain-containing proteins
Identifier: 10186367
